Organism: Homo sapiens
Source: Rat Genome Database disease ontology annotations
Evidence codes: EXP inferred from experiment; IAGP association of genotype and phenotype

Genes annotated directly (1):
- FGFR3 (fibroblast growth factor receptor 3): EXP from CTD PMID:23437153; IAGP from OMIM; IAGP from ClinVar PMID:10; 9 more

Disease: Crouzon syndrome-acanthosis nigricans syndrome
A syndrome characterized by Crouzon-like features, premature synostosis of cranial sutures, and acanthosis nigricans that has material basis in heterozygous missense mutation in the FGFR3 gene on chromosome 4p16.
Identifier: DOID:0111161
Synonyms: CAN; Crouzon-dermoskeletal syndrome; Crouzonodermoskeletal Syndrome; Crouzon syndrome with acanthosis nigricans
Parent terms: is a autosomal dominant disease; is a syndrome; is a Crouzon syndrome; is a acanthosis nigricans
